# PIP(18:1(11Z)/20:4(8Z,11Z,14Z,17Z))

Organism: Homo sapiens
Source: Harmonizome dataset HMDB Metabolites of Enzymes
Set type: metabolite
Association: protein-metabolite associations by manual literature curation
Measurement: association by literature curation

Genes (80):
- ACAP1 (ArfGAP with coiled-coil, ankyrin repeat and PH domains 1)
- ASAP1 (ArfGAP with SH3 domain, ankyrin repeat and PH domain 1)
- ATP10A (ATPase phospholipid transporting 10A (putative))
- ATP10B (ATPase phospholipid transporting 10B (putative))
- ATP10D (ATPase phospholipid transporting 10D (putative))
- ATP11A (ATPase phospholipid transporting 11A)
- ATP11B (ATPase phospholipid transporting 11B (putative))
- ATP11C (ATPase phospholipid transporting 11C (ATP11C blood group))
- ATP8A1 (ATPase phospholipid transporting 8A1)
- ATP8A2 (ATPase phospholipid transporting 8A2)
- ATP8B1 (ATPase phospholipid transporting 8B1)
- ATP8B2 (ATPase phospholipid transporting 8B2)
- ATP8B3 (ATPase phospholipid transporting 8B3)
- ATP8B4 (ATPase phospholipid transporting 8B4 (putative))
- ATP9A (ATPase phospholipid transporting 9A)
- CAVIN2 (caveolae associated protein 2)
- INPP5D (inositol polyphosphate-5-phosphatase D)
- INPPL1 (inositol polyphosphate phosphatase like 1)
- PIGA (phosphatidylinositol glycan anchor biosynthesis class A)
- PIGB (phosphatidylinositol glycan anchor biosynthesis class B)
- PIGC (phosphatidylinositol glycan anchor biosynthesis class C)
- PIGF (phosphatidylinositol glycan anchor biosynthesis class F)
- PIGG (phosphatidylinositol glycan anchor biosynthesis class G (EMM blood group))
- PIGH (phosphatidylinositol glycan anchor biosynthesis class H)
- PIGL (phosphatidylinositol glycan anchor biosynthesis class L)
- PIGM (phosphatidylinositol glycan anchor biosynthesis class M)
- PIGN (phosphatidylinositol glycan anchor biosynthesis class N)
- PIGO (phosphatidylinositol glycan anchor biosynthesis class O)
- PIGQ (phosphatidylinositol glycan anchor biosynthesis class Q)
- PIGS (phosphatidylinositol glycan anchor biosynthesis class S)
- PIGT (phosphatidylinositol glycan anchor biosynthesis class T)
- PIGU (phosphatidylinositol glycan anchor biosynthesis class U)
- PIGV (phosphatidylinositol glycan anchor biosynthesis class V)
- PIGW (phosphatidylinositol glycan anchor biosynthesis class W)
- PIGX (phosphatidylinositol glycan anchor biosynthesis class X)
- PIGY (phosphatidylinositol glycan anchor biosynthesis class Y)
- PIGZ (phosphatidylinositol glycan anchor biosynthesis class Z (Gwada blood group))
- PIK3C3 (phosphatidylinositol 3-kinase catalytic subunit type 3)
- PIK3CA (phosphatidylinositol-4,5-bisphosphate 3-kinase catalytic subunit alpha)
- PIK3CB (phosphatidylinositol-4,5-bisphosphate 3-kinase catalytic subunit beta)
- PIK3CD (phosphatidylinositol-4,5-bisphosphate 3-kinase catalytic subunit delta)
- PIK3CG (phosphatidylinositol-4,5-bisphosphate 3-kinase catalytic subunit gamma)
- PIP4P1 (phosphatidylinositol-4,5-bisphosphate 4-phosphatase 1)
- PIP4P2 (phosphatidylinositol-4,5-bisphosphate 4-phosphatase 2)
- PISD (phosphatidylserine decarboxylase)
- PITPNA (phosphatidylinositol transfer protein alpha)
- PITPNB (phosphatidylinositol transfer protein beta)
- PITPNC1 (phosphatidylinositol transfer protein cytoplasmic 1)
- PITPNM1 (phosphatidylinositol transfer protein membrane associated 1)
- PITPNM2 (phosphatidylinositol transfer protein membrane associated 2)
- PITPNM3 (PITPNM family member 3)
- PLA1A (phospholipase A1 member A)
- PLCB1 (phospholipase C beta 1)
- PLCB2 (phospholipase C beta 2)
- PLCB3 (phospholipase C beta 3)
- PLCB4 (phospholipase C beta 4)
- PLCD1 (phospholipase C delta 1)
- PLCD3 (phospholipase C delta 3)
- PLCD4 (phospholipase C delta 4)
- PLCE1 (phospholipase C epsilon 1)
- PLCG1 (phospholipase C gamma 1)
- PLCG2 (phospholipase C gamma 2)
- PLCH1 (phospholipase C eta 1)
- PLCH2 (phospholipase C eta 2)
- PLCXD1 (phosphatidylinositol specific phospholipase C X domain containing 1)
- PLCXD2 (phosphatidylinositol specific phospholipase C X domain containing 2)
- PLCXD3 (phosphatidylinositol specific phospholipase C X domain containing 3)
- PLCZ1 (phospholipase C zeta 1)
- PLEKHA8 (pleckstrin homology domain containing A8)
- PLSCR1 (phospholipid scramblase 1)
- PLSCR2 (phospholipid scramblase 2)
- PLSCR3 (phospholipid scramblase 3)
- PLSCR4 (phospholipid scramblase 4)
- PLSCR5 (phospholipid scramblase family member 5)
- PLTP (phospholipid transfer protein)
- PREX1 (phosphatidylinositol-3,4,5-trisphosphate dependent Rac exchange factor 1)
- PTDSS1 (phosphatidylserine synthase 1)
- PTDSS2 (phosphatidylserine synthase 2)
- PTEN (phosphatase and tensin homolog)
- TPTE2 (transmembrane phosphoinositide 3-phosphatase and tensin homolog 2)

Link: http://www.hmdb.ca/metabolites/HMDB09968
